Compound: CHS-828
Species: Homo sapiens
Database: Probes & Drugs

Targets (5):
- CYP3A4 (cytochrome P450 family 3 subfamily A member 4): biochemical pActivity 6.58
- CYP2D6 (cytochrome P450 family 2 subfamily D member 6 (gene/pseudogene)): biochemical pActivity 6.72
- NAMPT (nicotinamide phosphoribosyltransferase): inhibitor; biochemical pActivity 8.7; cellular pActivity 8.7
- CYP2C9 (cytochrome P450 family 2 subfamily C member 9): biochemical pActivity 6.92
- CYP2C19 (cytochrome P450 family 2 subfamily C member 19): biochemical pActivity 6.2
